# angelica lactone

Organism: Homo sapiens
Source: Harmonizome dataset CTD Gene-Chemical Interactions
Set type: chemical
Association: gene-chemical associations by manual literature curation
Measurement: association by literature curation

Genes (9):
- NFE2L2 (NFE2 like bZIP transcription factor 2)
- GSTA1 (glutathione S-transferase alpha 1)
- GSTM5 (glutathione S-transferase mu 5)
- GSTP1 (glutathione S-transferase pi 1)
- GSTA4 (glutathione S-transferase alpha 4)
- GSTA3 (glutathione S-transferase alpha 3)
- GSTA2 (glutathione S-transferase alpha 2)
- NQO1 (NAD(P)H quinone dehydrogenase 1)
- GSTM1 (glutathione S-transferase mu 1)

Link: http://ctdbase.org/detail.go?type=chem&acc=C019257
